# Skin Aging

Organism: Homo sapiens
Source: Enrichr library Elsevier Pathway Collection
Set type: genes taking part in a curated pathway
Resource: http://www.transgene.ru/disease-pathways/

Genes (49):
RASGRP3, TRADD, TNF, MAPK3, RAF1, MAPK8, GRB2, TRAF2, NCK1, SHC1, RASGRF1, MAPK14, MMP1, MAP3K1, MAP2K1, MAP2K2, MAPK9, PTPRK, MMP3, CASP3, MAPK10, MMP9, MAPK1, SOS1, FADD,
FOS, DFFA, PAK1, CASP9, EGF, MAP2K7, TXN, BRAF, ITPR1, EGFR, CDC42, CASP7, TIAM1, PLCG1, SRC, RAC1, MAP2K3, DFFB, MMP2, CASP8, TNFRSF1A, MAP2K6, JUN, MAP2K4
